Organism: Mus musculus
Source: Enrichr library MGI Mammalian Phenotype Level 4 2024
Set type: genes associated with a phenotype
Resource: http://www.informatics.jax.org/

Genes (21):
Abl1, Adam17, Cert1, Ctnna3, Eng, Ergic3, Hexim1, Hras, Ift172, Igf2r, Lpo, Nat8, Ndufs6, Nos3, Pcnt, Pdc, Pdgfrb, Raf1, Sema3d, Tbx2, Zdhhc16

Set: Increased Heart Ventricle Size MP:0008772
